# MHC class II protein complex assembly

Organism: Homo sapiens
Source: Harmonizome dataset GO Biological Process Annotations 2023
Set type: biological process
Association: gene-biological process associations from curated gene annotations
Measurement: association by literature curation

The aggregation, arrangement and bonding together of a set of components to form an MHC class II protein complex. (Gene Ontology, GO_0002399)

Genes (15):
B2M, GNAO1, HLA-DMA, HLA-DMB, HLA-DOA, HLA-DOB, HLA-DPA1, HLA-DQA1, HLA-DQA2, HLA-DQB2, HLA-DRA, HLA-DRB1, HLA-DRB3, HLA-DRB4, HLA-DRB5

Link: http://amigo.geneontology.org/amigo/term/GO_0002399
